# heme binding

Organism: Xenopus laevis
Source: Gene Ontology annotations
Aspect: molecular function
Evidence codes: IEA electronic annotation; ISS sequence or structural similarity

Binding to a heme, a compound composed of iron complexed in a porphyrin (tetrapyrrole) ring.

Genes annotated directly (3):
- hebp1.L (heme binding protein 1 L homeolog): enables, ISS
- sdhd.L (succinate dehydrogenase complex subunit D, integral membrane protein L homeolog): enables, ISS
- sdhd.S (succinate dehydrogenase complex subunit D, integral membrane protein S homeolog): enables, ISS

Genes annotated directly: enables, IEA (139):
- cyp7b1.L (cytochrome P450 family 7 subfamily B member 1 L homeolog)
- hba1.S (hemoglobin subunit alpha 1 S homeolog)
- cyp51a1.S (cytochrome P450 family 51 subfamily A member 1 S homeolog)
- cyp1a1.L (cytochrome P450 family 1 subfamily A member 1 L homeolog)
- cyp2j6.S (cytochrome P450, family 2, subfamily j, polypeptide 6 S homeolog)
- cyp51a1.L (cytochrome P450 family 51 subfamily A member 1 L homeolog)
- cyp2f1l.L (cytochrome P450 family 2 subfamily F member 1 like gene 1 L homeolog)
- suox.L (sulfite oxidase L homeolog)
- cyc1.S (cytochrome c-1 S homeolog)
- pxdn.S (peroxidasin S homeolog)
- fads1.L (fatty acid desaturase 1 L homeolog)
- tdo2.L (tryptophan 2,3-dioxygenase L homeolog)
- hbg2.L (hemoglobin subunit gamma 2 L homeolog)
- cyp2r1.L (cytochrome P450 family 2 subfamily R member 1 L homeolog)
- cyp17a1.L (cytochrome P450 family 17 subfamily A member 1 L homeolog)
- cyp2a6.S (cytochrome P450 family 2 subfamily A member 6 gene 1 S homeolog)
- epx.L (eosinophil peroxidase L homeolog)
- dgcr8.L (DGCR8 microprocessor complex subunit L homeolog)
- cyp26a1.S (cytochrome P450 family 26 subfamily A member 1 S homeolog)
- pxdn.L (peroxidasin L homeolog)
- cygb.L (cytoglobin L homeolog)
- tbxas1.L (thromboxane A synthase 1 L homeolog)
- nos2.L (nitric oxide synthase 2 L homeolog)
- cyp2u1.L (cytochrome P450 family 2 subfamily U member 1 L homeolog)
- cyp26a1.L (cytochrome P450 family 26 subfamily A member 1 L homeolog)
- nos2.S (nitric oxide synthase 2 S homeolog)
- cyp46a1.L (cytochrome P450 family 46 subfamily A member 1, gene 1 L homeolog)
- gucy1a2.S (guanylate cyclase 1, soluble, alpha 2 S homeolog)
- cyp2k4.S (cytochrome P450 2K4 gene 1 S homeolog)
- suox.S (sulfite oxidase S homeolog)
- hba1.L (hemoglobin subunit alpha 1 L homeolog)
- cyp1b1.L (cytochrome P450 family 1 subfamily B member 1 L homeolog)
- cyp2a6.5.L (cytochrome P450 family 2 subfamily A member 6 gene 5 L homeolog)
- cyb5b.S (cytochrome b5 type B (outer mitochondrial membrane) S homeolog)
- cyp2a6.11.S (cytochrome P450 family 2 subfamily A member 6 gene 11 S homeolog)
- XB5880541.S (cytochrome P450 2C31-like S homeolog)
- cycs.L (cytochrome c, somatic L homeolog)
- cyp26c1.L (cytochrome P450 family 26 subfamily C member 1 L homeolog)
- cyp2a6.10.L (cytochrome P450 family 2 subfamily A member 6 gene 10 L homeolog)
- gucy1b1.S (guanylate cyclase 1 soluble subunit beta 1 S homeolog)
- cyp46a1.3.L (cytochrome P450 family 46 subfamily A member 1, gene 3 L homeolog)
- cyp2a6.L (cytochrome P450 family 2 subfamily A member 6 gene 1 L homeolog)
- cat.2.S (catalase, gene 2 S homeolog)
- dop1a.L (DOP1 leucine zipper like protein A L homeolog)
- cyba.L (cytochrome b-245 alpha polypeptide L homeolog)
- XB5769266.L (uncharacterized XB5769266 L homeolog)
- cyp2a6.7.L (cytochrome P450 family 2 subfamily A member 6 gene 7 L homeolog)
- cyp2k4.4.L (cytochrome P450 family 2 subfamily k member 4 gene 4 L homeolog)
- fads1.S (fatty acid desaturase 1 S homeolog)
- XB5848842.L (cytochrome P450 2K1 L homeolog)
- ptgs1.S (prostaglandin-endoperoxide synthase 1 S homeolog)
- hba3.L (hemoglobin alpha 3 subunit L homeolog)
- gby.L (globin Y L homeolog)
- ptgs2.L (prostaglandin-endoperoxide synthase 2 L homeolog)
- cyct.L (cytochrome c, testis L homeolog)
- cyp2f1.S (cytochrome P450 family 2 subfamily F member 1 S homeolog)
- cat.2.L (catalase, gene 2 L homeolog)
- cyp4v2.L (cytochrome P450 family 4 subfamily V member 2, gene 1 L homeolog)
- cyp27b1.L (cytochrome P450 family 27 subfamily B member 1 L homeolog)
- hbe1.L (hemoglobin subunit epsilon 1 L homeolog)
- cyp7a1.S (cytochrome P450 family 7 subfamily A member 1 S homeolog)
- cyp2a6.8.L (cytochrome P450 family 2 subfamily A member 6 gene 8 L homeolog)
- cyp2j6l.L (Cytochrome P450 family 2, subfamily J, polypeptide 6-like L homeolog)
- cyc1.L (cytochrome c-1 L homeolog)
- cyp4b1.5.L (cytochrome P450 family 4 subfamily B member 1 gene 5 L homeolog)
- cyp4b1.L (cytochrome P450, family 4, subfamily B, polypeptide 1 L homeolog)
- hbz.L (hemoglobin subunit zeta L homeolog)
- cyb5r4.S (cytochrome b5 reductase 4 S homeolog)
- cyp26c1.S (cytochrome P450 family 26 subfamily C member 1 S homeolog)
- ngb.L (neuroglobin L homeolog)
- cyp2a6.4.L (cytochrome P450 family 2 subfamily A member 6 gene 4 L homeolog)
- cyp3a5.L (cytochrome P450 family 3 subfamily A member 5 L homeolog)
- ptgs2.S (prostaglandin-endoperoxide synthase 2S homeolog)
- cyp4f22.S (cytochrome P450 family 4 subfamily F member 22 S homeolog)
- cyp3a4.L (cytochrome P450 family 3 subfamily A member 4, gene 1 L homeolog)
- cyp1b1.S (cytochrome P450 family 1 subfamily B member 1 S homeolog)
- hba-l5.L (alpha globin larval-5 L homeolog)
- mpo.L (myeloperoxidase L homeolog)
- cyp2a6.13.L (cytochrome P450 family 2 subfamily A member 6 gene 13 L homeolog)
- cygb.S (cytoglobin S homeolog)
- cyp2b6.L (cytochrome P450 family 2 subfamily B member 6 L homeolog)
- cyp2a6.3.L (cytochrome P450 family 2 subfamily A member 6 gene 3 L homeolog)
- cyp4b1.4.L (cytochrome P450 family 4 subfamily B member 1 gene 4 L homeolog)
- mpo.S (myeloperoxidase S homeolog)
- cyp26b1.S (cytochrome P450 family 26 subfamily B member 1 S homeolog)
- nos1.L (nitric oxide synthase 1 L homeolog)
- cyp2a6.2.S (cytochrome P450 family 2 subfamily a member 6 gene 2 S homeolog)
- cyp2a6.11.L
- cyp2c8.2.L (cytochrome P450, family 2, subfamily C, polypeptide 8, gene 2 L homeolog)
- hbg2.S (hemoglobin subunit gamma 2 S homeolog)
- cyp2w1l.L (cytochrome P450 family 2, subfamily w member 1 like L homeolog)
- cyp2a6.2.L (cytochrome P450 family 2 subfamily a member 6 gene 2 L homeolog)
- nos3.L (nitric oxide synthase 3 L homeolog)
- cyb5a.L (cytochrome b5 type A (microsomal) L homeolog)
- cyp26b1.L (cytochrome P450 family 26 subfamily B member 1 L homeolog)
- cyp8b1.S (cytochrome P450 family 8 subfamily B member 1, gene 1 S homeolog)
- cyct.S (cytochrome c, testis S homeolog)
- cyp27c1.S (cytochrome P450 family 27 subfamily C member 1 S homeolog)
- cyp21a2.L (cytochrome P450 family 21 subfamily A member 2, gene 1 L homeolog)
- cyp2r1.S (cytochrome P450 family 2 subfamily R member 1 S homeolog)
- XB5761350.L (cytochrome P450 2B4-like L homeolog)
- hba4.S (alpha-T4 globin, Putative ortholog of hemoglobin alpha chain S homeolog)
- adgb.L (androglobin L homeolog)
- cyp4b1.3.L (cytochrome P450 family 4 subfamily B member 1 gene 3 L homeolog)
- cyp2a6.9.L (cytochrome P450 family 2 subfamily A member 6 gene 9 L homeolog)
- cyp39a1.L (cytochrome P450 family 39 subfamily A member 1 L homeolog)
- cyp7a1.L (cytochrome P450 family 7 subfamily A member 1 L homeolog)
- hbd.S (hemoglobin subunit delta S homeolog)
- cyp27b1.S (cytochrome P450 family 27 subfamily B member 1 S homeolog)
- cycs.S (cytochrome c, somatic S homeolog)
- XB5745823.L (uncharacterized XB5745823 L homeolog)
- fa2h.L (fatty acid 2-hydroxylase L homeolog)
- XB5761350.S (cytochrome P450 2B4-like S homeolog)
- cat.3.L (catalase, gene 3 L homeolog)
- cat.3.S (catalase, gene 3 S homeolog)
- XB5798854.L (uncharacterized XB5798854 L homeolog)
- cyp1a1.S (cytochrome P450 family 1 subfamily A member 1 S homeolog)
- cyp27a1.L (cytochrome P450 family 27 subfamily A member 1 gene 1 L homeolog)
- ptgis.L (prostaglandin I2 (prostacyclin) synthase L homeolog)
- hba2.L (hemoglobin subunit alpha 2 L homeolog)
- cyp4b1.6.L (cytochrome P450 family 4 subfamily B member 1 gene 6 L homeolog)
- cyp19a1.L (cytochrome P450 family 19 subfamily A member 1 L homeolog)
- cyp2d6.S (ytochrome P450 family 2 subfamily D member 6 S homeolog)
- cyp20a1.L (cytochrome P450 family 20 subfamily A member 1 L homeolog)
- cyp11a1.S (cytochrome P450 family 11 subfamily A member 1 S homeolog)
- cat.L (catalase, gene 1 L homeolog)
- cyba.S (cytochrome b-245 alpha polypeptide S homeolog)
- cyb5a.S (cytochrome b5 type A (microsomal) S homeolog)
- cyb5b.L (cytochrome b5 type B (outer mitochondrial membrane) L homeolog)
- cyp8b1.2.L (cytochrome P450 family 8 subfamily B member 1, gene 2 L homeolog)
- cyp46a1.2.L (cytochrome P450 family 46 subfamily A member 1, gene 2 L homeolog)
- cyp4f2.L (cytochrome P450 family 4 subfamily F member 2 L homeolog)
- cyp3a4.2.L (cytochrome P450 family 3 subfamily A member 4, gene 2 L homeolog)
- cyp27c1.L (cytochrome P450 family 27 subfamily C member 1 L homeolog)
- cyp24a1.L (cytochrome P450 family 24 subfamily A member 1 L homeolog)
- cyp4b1.2.L (cytochrome P450 family 4 subfamily B member 1 L homeolog)
- fa2h.S (fatty acid 2-hydroxylase S homeolog)
- ido2.L (indoleamine 2,3-dioxygenase 2 L homeolog)
- hbg1.L (hemoglobin subunit gamma 1 L homeolog)

Identifier: GO:0020037
Synonyms: haem binding
Parent terms: is a tetrapyrrole binding
